Organism: Drosophila melanogaster
Source: FlyEnrichr library GO Biological Process GeneRIF Predicted zscore
Set type: genes predicted for the term from their co-expression with genes already linked to it

Genes (10):
gro, Ino80, fs(1)h, pzg, Nup153, Prp40, Cap-D2, Wnt5, hang, sqd

Set: head morphogenesis (GO:0060323)
